Gene list: fertilized egg
Species: Danio rerio
Database: FishEnrichr library Anatomy GeneRIF Predicted zscore
Set type: genes predicted for the term from their co-expression with genes already linked to it

Genes (52):
- akap12b (A-kinase anchoring protein 12b)
- apela (apelin receptor early endogenous ligand)
- atp2b1a (ATPase plasma membrane Ca2+ transporting 1a)
- bmp2b (bone morphogenetic protein 2b)
- brd2a (bromodomain containing 2a)
- ccnd1 (cyclin D1)
- chd7 (chromodomain helicase DNA binding protein 7)
- ctcf (CCCTC-binding factor (zinc finger protein))
- cxcr4a (C-X-C motif chemokine receptor 4a)
- ddx27 (DEAD-box helicase 27)
- ddx39ab (DExD-box helicase 39Ab)
- desi2 (desumoylating isopeptidase 2)
- dvl2 (dishevelled segment polarity protein 2)
- etv4 (ETS variant transcription factor 4)
- eve1 (even-skipped-like1)
- fbl (fibrillarin rRNA 2'-O-methyltransferase)
- fdx1 (ferredoxin 1)
- fzd7b (frizzled class receptor 7b)
- gbx1 (gastrulation brain homeobox 1)
- gdf3 (growth differentiation factor 3)
- gsc (goosecoid)
- has2 (hyaluronan synthase 2)
- hdac1 (histone deacetylase 1)
- her1 (hairy-related 1)
- her5 (hairy-related 5)
- her7 (hairy and enhancer of split related-7)
- leo1 (LEO1 component of Paf1/RNA polymerase II complex)
- mych (myelocytomatosis oncogene homolog)
- nanog (nanog homeobox)
- noto (notochord homeobox)
- pnrc2 (proline-rich nuclear receptor coactivator 2)
- pou5f3 (POU domain, class 5, transcription factor 3)
- rac1a (Rac family small GTPase 1a)
- rbmx (RNA binding motif protein X-linked)
- sae1 (SUMO1 activating enzyme subunit 1)
- sall4 (spalt-like transcription factor 4)
- smarca4a (SWI/SNF related BAF chromatin remodeling complex subunit ATPase 4a)
- snai1a (snail family zinc finger 1a)
- snw1 (SNW domain containing 1)
- sox11b (SRY-box transcription factor 11b)
- sox3 (SRY-box transcription factor 3)
- stm (starmaker)
- tbx16 (T-box transcription factor 16)
- tbxta (T-box transcription factor Ta)
- tdgf1 (teratocarcinoma-derived growth factor 1)
- tp53 (tumor protein p53)
- uhrf1 (ubiquitin-like with PHD and ring finger domains 1)
- vgll4l (vestigial like 4 like)
- vox (ventral homeobox)
- vrtn (vertebrae development associated)
- wnt8-2 (protein Wnt-8a ORF2)
- zic2b (zic family member 2 (odd-paired homolog, Drosophila) b)
